Cell type: CD27+ memory B cell, Nasal polyp
Species: Homo sapiens
Database: CellMarker 2.0
Papers: Extrafollicular IgD+ B cells generate IgE antibody secreting cells in the nasal mucosa. Mucosal immunology 2021 (PMID 34050324)
Tissue: Nasal polyp
Condition: normal

Marker genes (2):
- CD27 (CD27 molecule): experiment (PMID 34050324)
- CD19 (CD19 molecule): experiment (PMID 34050324)
